Relations of Homo sapiens TEX48 in curated interaction databases, through Pathway Commons

TEX48 interacts with FNDC3B (IntAct/BioGRID) [PMID 32296183]; MESD (IntAct/BioGRID) [PMID 32296183]; ZNF441 (IntAct/BioGRID) [PMID 32296183].